Organism: Dictyostelium discoideum
Source: Gene Ontology annotations
Aspect: molecular function
Evidence codes: IEA electronic annotation; ISS sequence or structural similarity

Genes annotated directly (2):
- pex5 (peroxin 5): enables, ISS
- pex7 (WD40 repeat-containing protein): enables, IEA; ISS

GO term: peroxisome signal sequence receptor activity
Binding to a peroxisomal targeting sequence, a short stretch of amino acids found in a protein that acts as a signal to localize the protein to the peroxisome.
Identifier: GO:0000268
Synonyms: PTS receptor
Parent terms: is a signal sequence receptor activity
